Organism: Mus musculus
Source: Alliance of Genome Resources disease annotations
Evidence codes: IEA electronic annotation

Associated genes (1):
- Recql4 (RecQ protein-like 4): implicated via orthology, IEA based on RECQL4 (Hsa)

Disease: rapadilino syndrome
A syndrome that is characterized by radial ray defect, patellae hypoplasia, cleft palate, diarrhea, dislocated joints, limb malformations, long nose and normal intelligence, has material basis in homozygous or compound heterozygous mutation in the DNA helicase gene RECQL4 on chromosome 8q24.
Identifier: DOID:0050774
Synonyms: radial and patellar aplasia; radial and patellar hypoplasia
Parent terms: is a autosomal recessive disease; is a atrial heart septal defect; is a Rothmund-Thomson syndrome; is a Congenital Limb Deformities; is a Dwarfism
